Therapeutic Target Database, literature-reported target

Drugs by highest clinical status
Investigative: S 0957 (inhibitor); S 1743 (inhibitor); Chlorogenic acid (inhibitor); S-4048 (inhibitor); Kodaistatin A (inhibitor); Kodaistatin C (inhibitor); S 3025 (inhibitor); Mumbaistatin (inhibitor)

Function: Transports cytoplasmic glucose-6-phosphate into the lumen of the endoplasmic reticulum and translocates inorganic phosphate into the opposite direction. Forms with glucose-6-phosphatase the complex responsible for glucose production through glycogenolysis and gluconeogenesis. Hence, it plays a central role in homeostatic regulation of blood glucose levels. Inorganic phosphate and glucose-6-phosphate antiporter of the endoplasmic reticulum.
Class: Major facilitator
Synonyms: Transformation-related gene 19 protein; TRG19; TRG-19; Solute carrier family 37 member 4; PRO0685; Glucose-6-phosphate exchanger SLC37A4; Glucose-5-phosphate transporter; Glucose 5-phosphate transporter; G6PT1
Gene: SLC37A4
Target: Glucose-6-phosphate translocase (SLC37A4)
